Organism: Homo sapiens
Source: Enrichr library ClinVar 2025
Set type: genes associated with a disease
Resource: https://www.ncbi.nlm.nih.gov/clinvar/

Genes (55):
LOXHD1 OTOG GJB2 COCH HSD17B4 USH1G MYO6 CIB2 CATSPER2 TBC1D24 GPSM2 CLRN1 SLC26A4 GAA PAX3 GIPC3 TRIOBP ADGRV1 RDX MARVELD2 PJVK SYNE4 TECTA TMPRSS3 SOX10
POU3F4 ILDR1 ATP6V1B1 GRXCR1 OTOGL EYA4 EYA1 TMC1 MYO7A MYO15A CDH23 LARS2 USH2A MYO3A DIAPH1 GSDME ACTG1 STRC OTOF TPRN PCDH15 MYH9 COL11A2 USH1C OTOA
LRTOMT KCNQ1 MITF WFS1 KCNQ4

Gene set: RARE GENETIC DEAFNESS
